# homologous chromosome pairing at meiosis

Organism: Homo sapiens
Source: Harmonizome dataset GO Biological Process Annotations 2023
Set type: biological process
Association: gene-biological process associations from curated gene annotations
Measurement: association by literature curation

The meiotic cell cycle process where side by side pairing and physical juxtaposition of homologous chromosomes is created during meiotic prophase. Synapsis begins when the chromosome arms begin to pair from the clustered telomeres and ends when synaptonemal complex or linear element assembly is complete. (Gene Ontology, GO_0007129)

Genes (31):
- P3H4 (prolyl 3-hydroxylase family member 4 (inactive))
- SYCP2 (synaptonemal complex protein 2)
- KASH5 (KASH domain containing 5)
- MEI4 (meiotic double-stranded break formation protein 4)
- SIRT7 (sirtuin 7)
- MEIOB (meiosis specific with OB-fold)
- IHO1 (interactor of HORMAD1 1)
- PSMC3IP (PSMC3 interacting protein)
- SYCE1 (synaptonemal complex central element protein 1)
- BAG6 (BAG cochaperone 6)
- TERB1 (telomere repeat binding bouquet formation protein 1)
- HORMAD1 (HORMA domain containing 1)
- PRDM9 (PR/SET domain 9)
- TERB2 (telomere repeat binding bouquet formation protein 2)
- STAG3 (STAG3 cohesin complex component)
- RNF212 (ring finger protein 212)
- ANKRD31 (ankyrin repeat domain 31)
- TEX11 (testis expressed 11)
- MND1 (meiotic nuclear divisions 1)
- SYCE3 (synaptonemal complex central element protein 3)
- TRIP13 (thyroid hormone receptor interactor 13)
- C1orf146 (chromosome 1 open reading frame 146)
- SYCE2 (synaptonemal complex central element protein 2)
- ZCWPW1 (zinc finger CW-type and PWWP domain containing 1)
- SYCP1 (synaptonemal complex protein 1)
- TEX15 (testis expressed 15, meiosis and synapsis associated)
- FANCD2 (FA complementation group D2)
- RNF212B (ring finger protein 212B)
- MAJIN (membrane anchored junction protein)
- SHOC1 (shortage in chiasmata 1)
- TEX12 (testis expressed 12)

Link: http://amigo.geneontology.org/amigo/term/GO_0007129
